Transcription factor: IRF7 (interferon regulatory factor 7)
Species: Homo sapiens
Database: TFLink, small- and large-scale evidence

Targets (12):
ATF4, CCL5, CD80, CXCL10, IFNA1, IFNA13, IFNA2, IFNB1, IFNL1, IFNL2, IFNL3, NR1H4
